Transcription factor: ZNF653 (zinc finger protein 653)
Species: Homo sapiens
Database: ChEA3 tissue library, upper GI
Content: genes co-expressed with the factor in samples of this tissue

Co-expressed genes (300):
RP11-5A19.5, ELOA3P, PRB2, KLK3, SPACA4, AC114812.5, KRT18P15, LDHAL6FP, EIF4HP2, CSNK1G2P1, PKD1P1, SNX18P9, RP11-346C16.2, GPR75-ASB3, LOC440461, PRELID1P3, FBXL21P, RBM17P4, KIFC2, CLUH, RP11-382D8.3, CDCA4P4, BAIAP2L2, RP11-974F13.5, CCNJP2,
RP11-757F18.3, RP3-355L5.3, RP3-497J21.1, TSSK4, RP11-797H7.1, DNAJB3P, RP11-927P21.7, CAPN15, RP11-164H5.1, RP11-43P8.2, RP11-22B23.1, RP11-497H16.5, CAP2P1, NUTM2HP, CEP170B, USP35, GAK, CTD-3199J23.6, AKR7A2P1, MTCO3P2, MSLNL, CTD-2302E22.5, MYO9B, PNPLA7, BARHL1,
HYAL3, RP11-424M22.1, ABCA2, CA15P1, DDI1, KLK4, TP53TG5, SETP22, CCR3, MAP1LC3BP1, RP11-451F14.1, SF3A3P1, AJM1, RP6-149D17.1, RPL7P39, SFTPA1, TMEM259, NUTM2G, TNRC18, RP4-814D15.1, FOXD4L6, RP11-766H1.1, RP11-266L9.3, C17orf100, ARHGEF16,
THEM6, LDHD, GTF2IP23, NPM1P29, RP11-506H20.2, INTS1, RP11-351O2.2, WNK2, UBE2FP1, MTCO1P11, HLA-W, RP11-472I20.6, RP11-57K17.1, NAPRT, RP11-958N24.1, EPPK1, RAG2, RP11-576C2.1, AMMECR1LP1, RP11-147B8.4, ZZEF1, ANKRD30BL, RP11-611O2.6, DGKQ, AC010900.2,
RAB11FIP1P1, PLEKHG7, MST1R, RP11-955H22.4, HSF4, MAPK4, CRACR2B, MROH1, VN1R7P, HIP1R, CTD-2140B24.4, AC074338.5, RP1-224A6.8, TNIP2, INF2, RP1-182O16.2, CDC42P1, SLC26A6, RP11-379K17.9, CCDC87, HOXA11, SNRNP70, RP11-384L8.2, LLGL2, CTD-2012J19.1,
DTX2P1, SCRIB, NOTCH1, PLA2G2E, TRGVB, EPS8L3, HMGN1P24, UGT1A3, SFTPB, RP11-12A20.13, ABL2, ABCC3, RP11-417N10.5, MAP3K10, CABIN1, RHBDL1, ABHD16B, UBE2U, PLEC, TEKTIP1, PHRF1, ARHGEF10L, MTRNR2L10, H3-4, FBXW5,
LIMK2, SFTPA2, RAB19, ARSFP1, RP11-323I15.2, RP11-80H5.5, SOWAHA, SRRM2, AC129492.1, GHSR, TG, RP11-17P16.2, BNIP3P25, DGKZP1, RP11-77K12.1, LETM1P2, TRAPPC10, CHMP4BP1, NANOGP7, CDC42BPG, RP11-141C7.3, SUSD2, GPT, NRSN1, RABL6,
ACSS2, ABR, TYRO3P, VN1R81P, GPR25, SPATA46, RP11-255H23.5, HR, AC130360.7, NPY4R, GRIN1, RP11-381E24.1, LCN6, KRT18P57, RRH, MYO1D, AC112229.1, AL031664.1, OR10V2P, FKBP1AP2, PTP4A1P6, YBX1P4, PLXNB3, TOR4A, XXBAC-B476C20.11,
HDC, PKD1, SLC38A10, ADRA2B, RPL31P20, TMEM129, ESRRA, RP11-927P21.6, SDCBPP1, MICAL3, SLC33A2, DADB-127H9.10, AC017028.1, AZGP1P1, EFNA2, TSSK6, AK3P5, HNRNPUL2-BSCL2, RP5-1061H20.3, RP11-443P15.2, AC018442.1, OR52H1, AC142525.1, DBF4P1, GULOP,
SLC4A10, TMEM238, RP11-95J11.1, PROB1, PDLIM1P2, STK11, RPS20P15, CRYZP1, RP11-382N13.3, CTD-3222D19.2, RP11-823P9.3, ANGPTL8, ALG1L8P, PVRIG2P, RAI1, ZNF511-PRAP1, TFAP2E, LZTR1, SIPA1L3, ENTPD6, MYH14, ATN1, ANKRD61, IGLV5-52, HMGB3P12,
TINAGL1, RXFP4, TMEM72, RP11-47A17.2, CYP26C1, RPS3P2, RP11-434H6.2, RNPEP, SDHDP2, KCNA6, RP11-578F21.6, HIRAP1, OMP, SMG5, NRARP, ELOA2, GAL3ST2, CNOT12, ELMO3, NXPE4, PCNX3, MUC2, RP11-641C17.1, TRBV29OR9-2, NOXA1,
NXPE1, CES3, UGT1A13P, HOXC12, SLC6A7, ZNF219, GSG1L, AP004290.1, URAD, ABCA7, SPMAP2L, PAICSP2, PRB1, ATP2A3, HSFX1, FOXE3, ZNF965P, DUX4L9, RP11-697N18.2, FCGBP, SFTPC, AGRN, RP11-314N13.10, ITPKA, RP11-320P11.1
